# endoplasmic reticulum-Golgi intermediate compartment membrane

Organism: Xenopus tropicalis
Source: Gene Ontology annotations
Aspect: cellular component
Evidence codes: IBA biological aspect of ancestor; IEA electronic annotation; ISS sequence or structural similarity

The lipid bilayer surrounding any of the compartments of the endoplasmic reticulum (ER)-Golgi intermediate compartment system.

Genes annotated directly (4):
- lamp5 (lysosomal associated membrane protein family member 5): located in, ISS; IEA
- LOC101735206 (uncharacterized LOC101735206): is active in, IBA
- tm6sf2 (transmembrane 6 superfamily member 2): is active in, IBA
- whamm (WAS protein homolog associated with actin, golgi membranes and microtubules): is active in, IBA

Genes annotated directly: located in, IEA (19):
vma21, tmed7, ergic1, surf4.2, cplx3, ergic2, mppe1, kdelr2, plpp3, sec22b, tmed1, lman1, tmed2, sting1, yif1b, stx5, tmed5, vmp1, ergic3

Identifier: GO:0033116
Synonyms: ER-Golgi intermediate compartment membrane
Parent terms: is a bounding membrane of organelle; part of endoplasmic reticulum-Golgi intermediate compartment
